Organism: Mus musculus
Source: Gene Ontology annotations
Aspect: biological process
Evidence codes: IBA biological aspect of ancestor; IDA direct assay; IEA electronic annotation; IGI genetic interaction; IMP mutant phenotype; ISO sequence orthology

Genes annotated directly (9):
- Adcy5 (adenylate cyclase 5): acts upstream of or within, IGI with Adora2a PMID:12223546
- Adora1 (adenosine A1 receptor): involved in, IEA
- Adora2a (adenosine A2a receptor): acts upstream of or within, IMP (occurs in immature alpha-beta T cell) PMID:10845921; IDA (occurs in corpus striatum) PMID:12223546; IGI with Adcy5 PMID:12223546 | involved in, IDA PMID:8157966; IEA; IBA; ISO
- Adora2b (adenosine A2b receptor): involved in, IDA PMID:8157966; IEA
- Adora3 (adenosine A3 receptor): acts upstream of or within, IMP (occurs in mast cell) PMID:12817016 | involved in, IEA; IBA
- Gnai2 (G protein subunit alpha i2): involved in, IBA; ISO; IEA
- Oxgr1 (oxoglutarate (alpha-ketoglutarate) receptor 1): involved in, IEA
- P2ry1 (purinergic receptor P2Y, G-protein coupled 1): involved in, ISO; IEA
- P2ry12 (purinergic receptor P2Y, G-protein coupled 12): involved in, ISO

GO term: G protein-coupled adenosine receptor signaling pathway
The series of molecular signals generated as a consequence of a receptor binding to extracellular adenosine and transmitting the signal to a heterotrimeric G-protein complex to initiate a change in cell activity.
Identifier: GO:0001973
Synonyms: adenosine receptor signaling pathway, G-protein coupled; adenosine receptor signalling pathway; P1 receptor signaling pathway
Parent terms: is a G protein-coupled purinergic receptor signaling pathway
